# ZNF101 (zinc finger protein 101)

Organism: Homo sapiens
Source: ChEA3 tissue library, innate immunity
Content: genes co-expressed with the factor in samples of this tissue

Co-expressed genes (300):
NANOG, SLC25A45, FBXL18, STK3, PCBD2, TAF8, KLF2P4, FBXO48, FAM221A, WDR93, GTF2IP7, SLC28A2, AP4S1, C4orf36, ITGA10, RP11-586D19.1, TMEM213, TMEM78, WFDC11, GGT6, ASB8, ZNF490, NPFFR1, XPNPEP3, NFX1,
ZNF383, SPMIP5, NOS1, PKD1L2, RP11-347J14.4, KLRD1, FAM153B, ADIPOQ, BCL2L15, ZNF774, CLEC3A, PTGES3L, MS4A2, TARM1, H2BC26, RP11-209M4.1, CTD-2311M21.2, GYG2P1, RHD, ALG14, GPLD1, HYKK, HELB, ZNF765, SLFN12L,
SEC14L6, RP11-307A17.2, PPM1K, ZNF835, PIGB, TRIM72, CYP4F8, FLT3LG, CYP3A5, TPH2, CEACAM22P, PEX26, ZNF587B, HSD17B2, ZNF557, MYO3B, DFFB, KIAA2012, AP1S3, RP11-77H9.1, ZNF321P, SCLY, MAVS, OR11A1, PABPC1P11,
ART4, GPX2, PLPP2, CA5A, AC073065.3, OPRD1, HINFP, ZNF788P, ZNF850, PRND, SENP5, CFAP69, GDNF, OLA1P2, MYO15A, UBE2Q2P1, PDZD7, ZNF506, SLC35D4, ANKRD30B, AL354822.1, MTRF1, RP11-346I3.2, SDR42E1, TOGARAM2,
ITK, ZNF611, MTPAP, PDE4C, SLC36A2, SCRG1, LRRC57, SAG, ZNF440, FAM228B, ZSWIM1, UNC13C, RP11-10O17.1, ZNF891, ZNF430, RP11-153I24.5, RP11-624J6.2, CTD-2521M24.4, RP11-583F2.1, ABCA9, CTD-2179L22.1, CTD-2542C24.2, FUT1, MIA2, PGM5P2,
RASSF6, ZRSR2P1, SLC27A5, ZNF527, GCNT3, ZNF26, KCNJ14, MYLK3, ZNF426, SLC35E3, TADA2A, SFXN2, PRORSD1P, RPS11P6, SPINK9, DMAC2L, FFAR1, FAM74A4, ZNF559, IYD, RP11-364B6.2, INO80C, USP29, ASPA, ZNF396,
UNC45B, ADPRH, TFAP4, CYP4F3, FAM90A24, TRAV29DV5, ANKS4B, SMIM31, NOS2P3, CHST12, AC156455.2, MGAT4C, RAD54L2, HMGB1P8, RASEF, ART3, SH2D3A, RP11-111M22.2, ADGRF1, LYRM1, PPIAL4G, MRE11, MTO1, SLC30A7, SLC24A2,
RPS6KA5, SPRYD4, DENND2C, FOXL2NB, ZNF790, HNRNPA1P54, RNF43, ZNF225, ZNF585B, GDPGP1, SLC9A4, CCDC125, CFAP74, PCDHB1, C15orf40, PGBD4, CYP17A1, ADAMTSL3, TCF23, RP11-749H20.3, RP1-76C18.1, SLC60A1, AC008132.13, AARD, AC009060.1,
ZNF66, RP11-834C11.7, CFAP65, HTN3, MCF2L2, ARHGAP28, GOLGA2P5, RP5-994D16.11, GABPB2, PRR23C, ZNF562, CATSPERG, FLJ42102, GSTO2, RP5-961K14.2, RP11-111H13.1, CA6, XKR9, GSG1, GFRAL, NR1I3, VDAC1P8, APOBEC3F, PYHIN1, CRACR2A,
LRCH3, RPS6P7, SLC19A4P, TTC6, RSKR, USP8, RAD51D, KIR3DX1, MYH7B, ESAM, TULP1, ZNF442, NRDE2, NEK5, U2AF1L4, RP11-383F6.1, AC008686.1, MMS22L, LINC02898, SLC1A6, DDX52, CTRC, MRPS17P1, ZNF268, CLDN4,
CDKL5, NUP42, Z97634.3, APOBEC3D, NXNL2, PLA2R1, UBE2D4, GVQW1, ADAM32, TMEM191C, MIER1, GRHL1, RP11-1016B18.1, ZNF766, TPRXL, MED15P9, ZNF460, HERC2P8, RP11-628J14.1, PROSER3, CFAP221, METTL21A, WTIP, TOP3A, DBIL5P2,
EXPH5, CYB5R5, GSDMB, OR7D2, UBTFL9, RP11-432M8.18, BUB3, KCTD19, MARVELD2, RP11-472B18.1, ATG10, CACNA1D, AFG2A, MECOM, H3C6, RHBG, GUSBP3, MOV10L1, EFCAB11, HERPUD2, GNRHR2, RP11-308D16.2, MYO18B, CDH15, TMEM116
